Mtmr6
Mus musculus, miEAA, miRTarBase mature

microRNAs (7):
- mmu-miR-200a-3p
- mmu-miR-297a-5p
- mmu-miR-141-3p
- mmu-miR-301b-3p
- mmu-miR-30e-5p
- mmu-miR-190a-5p
- mmu-miR-324-3p
